Organism: Homo sapiens
Source: DisGeNET, all sources
Class: Disease or Syndrome

Score below 0.1, mostly text-mined (64):
- GSTT1 (glutathione S-transferase theta 1)
- HPGDS (hematopoietic prostaglandin D synthase)
- CSF3 (colony stimulating factor 3)
- HLA-B (major histocompatibility complex, class I, B)
- IL2RA (interleukin 2 receptor subunit alpha)
- ISG20 (interferon stimulated exonuclease gene 20)
- CD59 (CD59 molecule (CD59 blood group))
- EPHX1 (epoxide hydrolase 1)
- GATA2 (GATA binding protein 2)
- GPI (glucose-6-phosphate isomerase)
- GSTM1 (glutathione S-transferase mu 1)
- HLA-A (major histocompatibility complex, class I, A)
- IL2 (interleukin 2)
- IL17A (interleukin 17A)
- TGFB1 (transforming growth factor beta 1)
- TNF (tumor necrosis factor)
- TP53 (tumor protein p53)
- CXCR4 (C-X-C motif chemokine receptor 4)
- FOXP3 (forkhead box P3)
- SLCO6A1 (solute carrier organic anion transporter family member 6A1)
- GSTK1 (glutathione S-transferase kappa 1)
- ACTL6A (actin like 6A)
- CD247 (CD247 molecule)
- CD34 (CD34 molecule)
- CD44 (CD44 molecule (IN blood group))
- CYP1A1 (cytochrome P450 family 1 subfamily A member 1)
- CYP2E1 (cytochrome P450 family 2 subfamily E member 1)
- CD55 (CD55 molecule (Cromer blood group))
- EZH2 (enhancer of zeste 2 polycomb repressive complex 2 subunit)
- HLA-DRB1 (major histocompatibility complex, class II, DR beta 1)
- IL1A (interleukin 1 alpha)
- CXCL8 (C-X-C motif chemokine ligand 8)
- IL18 (interleukin 18)
- CXCL10 (C-X-C motif chemokine ligand 10)
- PGK1 (phosphoglycerate kinase 1)
- DPF2 (double PHD fingers 2)
- S100A8 (S100 calcium binding protein A8)
- S100A9 (S100 calcium binding protein A9)
- SAA1 (serum amyloid A1)
- SAA2 (serum amyloid A2)
- SMARCA1 (SNF2 related chromatin remodeling ATPase 1)
- SMARCC1 (SWI/SNF related BAF chromatin remodeling complex subunit C1)
- SMARCD1 (SWI/SNF related BAF chromatin remodeling complex subunit D1)
- HNF1A (HNF1 homeobox A)
- TCF7 (transcription factor 7)
- TERT (telomerase reverse transcriptase)
- THPO (thrombopoietin)
- TPO (thyroid peroxidase)
- TRAF1 (TNF receptor associated factor 1)
- VCAM1 (vascular cell adhesion molecule 1)
- VDR (vitamin D receptor)
- CDR3 (Cerebellar degeneration-related autoantigen-3)
- DGKZ (diacylglycerol kinase zeta)
- ATG5 (autophagy related 5)
- ECI2 (enoyl-CoA delta isomerase 2)
- IL22 (interleukin 22)
- SBDS (SBDS ribosome maturation factor)
- IL23A (interleukin 23 subunit alpha)
- GAR1 (GAR1 ribonucleoprotein)
- ACKR3 (atypical chemokine receptor 3)
- IL21 (interleukin 21)
- HAVCR2 (hepatitis A virus cellular receptor 2)
- IL23R (interleukin 23 receptor)
- MIR34A (microRNA 34a)

Disease: Acquired aplastic anemia
UMLS: C0271907
